# KDM5B (lysine demethylase 5B)

Organism: Homo sapiens
Source: ChEA3, GTEx co-expression library
Content: the 300 genes whose expression follows the factor's most closely across GTEx samples

Co-expressed genes (300):
HORMAD1, DDX4, RNF17, SLC25A31, RBM46, TEX14, LINC01206, STK31, SYCP3, TERB1, ASZ1, PIWIL1, HORMAD2, SENP1, DMRTB1, C5orf47, FKBP6, SMC1B, SHCBP1L, DAZL, NUP188, LINC00837, TKTL2, SPATA22, SPDYA,
TDRD5, RBMXL2, TESMIN, REXO5, TDRD1, HSF5, NUP210L, DMRTC2, DCAF4L2, CCDC172, EID3, TBL2, MAJIN, ZPBP2, ZNF541, TERB2, WDR87, MEIOB, DNAH8, TSPYL6, PPM1G, MORC1, MEIOC, REDIC1, EXD1,
KRABD1, MOV10L1, SYCP1, HSF2BP, WDR62, POM121L2, TUBA3C, PHF7, PSMA8, TCAM1P, ADAM2, IHO1, TUBB4B, IFT122, AGBL5, MAEL, CCDC158, LDHAL6B, SLC25A3P1, KDM4D, KRT18P55, KCTD19, FBRS, C18orf63, ZPBP,
TTC21A, DNAAF8, TOPAZ1, BRDT, HDGFL1, ACRBP, PABPC3, LINC01838, BOLL, SAYSD1, GGA1, SYNGR4, CCDC87, STAG3, ANKRD31, LDHC, YBX2, MRGBP, GLB1L, CATSPERE, RBM44, ADAD2, MYADML, LINC02901, LINC00661,
TMEM225B, LRWD1, LINC01015, LEF1-AS1, SLC9B1, PRPS1L1, TMPRSS12, KDM1A, NUP155, MROH2B, IQUB, KASH5, SRRM2-AS1, LINC01606, C9orf43, ACR, DNAJC5G, SLCO6A1, DNM1P46, LINC00905, ADAM30, DSCR8, DRC10, FAM186B, C1orf94,
CUL3, USP29, PRRC2A, RAD51AP2, ZFAND4, PAPOLB, SLC6A16, SYCP2, SOX30, CCT6B, RAE1, TDRD12, SPINK2, TEX30, COX8C, RAB11FIP5, COX6B2, SPATA8, ODF2, RPL10L, PFN4, CAPN11, CCDC42, AURKC, TPD52L3,
KIF24, AXDND1, RPL39L, RNF32, ADAM18, LRRC36, FAM225A, LINC00930, SPACA1, C1orf167, LINC02475, CATSPERT, LINC00879, TDRG1, ANKRD7, LRRIQ3, TCP10L3, EFCAB6, CCDC136, DCAF4L1, C5orf58, COIL, SPESP1, ATP8B3, CATSPERG,
DDX20, EFCAB5, DEUP1, NUP214, DOT1L, ADAM29, SYCE3, KLHL10, GTSF1, AKAP3, LCA5L, ADAD1, LINC00567, DRC5, ZCWPW1, SPATA31F1, CCDC157, PPP3R2, TSGA10, MARCHF11, RGS22, ROPN1, CALR3, LINC01815, CCER1,
BOD1L2, REC114, BAG6, TUBA3D, CFAP206, RUVBL2, BTG4, DPY19L2P2, MORC2-AS1, ADAM32, TEX101, ACRV1, CATSPERD, CHCT1, MARCHF10, POTEC, CNTD1, ZMYND10, CCDC62, NUTM1, PCSK4, FBXO24, RSPH6A, NUP98, PIWIL2,
C16orf96, PDHA2, DYDC1, LINC02367, RIBC2, ZNF473, KIF4B, GAPDHS, ERICH6, CFAP184, SAMD15, ATP8B5P, SEPTIN12, TTC29, GK2, ZC3H11D, TTLL5, DRC7, TULP2, CCDC110, TCP11, MED26, FAR2P1, NAA11, SPATA31D1,
PCAT6, SPATA16, KIF2C, PKDREJ, CETN3, DPEP3, FNDC11, MEX3C, RNF113B, MYCBPAP, FAM228A, CCDC83, C16orf95, DDI1, ISG20L2, CENPU, PKMYT1, CCHCR1, PRR19, IL13, SAP130, C1orf56, DCAF1, SPATA33, LINC02076,
FMR1NB, PIH1D2, STKLD1, SPO11, LINC01609, PRKACG, PRSS54, FAM217A, DDX43, CMTM2, SPATA31G1, MGAT4D, NT5C1B, MEIOSIN, UBQLN3, SRRT, IZUMO4, CTCFL, C11orf65, CABYR, SLC2A14, FAM225B, USP42, PPP1R2B, C22orf23
